Organism: Homo sapiens
Source: Enrichr library UK Biobank GWAS v1
Set type: genes mapped to variants associated with a trait
Resource: https://www.ukbiobank.ac.uk/tag/gwas/

Genes (26):
CLSTN2 ABCB1 FUT3 CYP7A1 UGT1A1 OR6N2 ICE1 CAMKMT SULT2A1 TM4SF4 HNF4A SLC26A3 FAM47C HNF1A TTC39B MAMSTR NEIL2 ABCG8 SLC24A4 MARCHF8 THADA FUT2 USP42 GCKR LRBA
CPS1

Gene set: ICD10 cholelithiasis K80
